Organism: Homo sapiens
Source: Institute of Bioinformatics, Enrichment Map gene sets

Genes (81):
RAC1 DEDD CASP8 FYN hCG_2014051 EIF3J USO1 MAX CDC42 PARG STK24 TRAF1 BMX FASLG LCK CDC27 GSK3B CASP8AP2 DEDD2 MAP2K1 SATB1 GTF3C3 HSPB1 DIABLO UBE4B
MAP2K2 CSNK2A1 NEDD4 PRKN TIAL1 STK4 CSNK2B PLEC PSME3 BAX RIPK2 PKN1 ARHGDIB TIA1 FADD XPO5 CSNK1A1 PARP1 CASP2 MAPK1 EIF2AK2 FAF1 AIFM1 PTPN6 PRKDC
EIF4B TRAF2 DFFA CASP10 PKN2 EIF2S1 BTK CASP6 ROCK1 CASP3 BCL2 BCL2L1 TRAF3 CASP4 RFC1 CD59 MAP3K5 GLRX HEL113 CAST MBD4 MAPK3 RIPK1 WEE1 LYN
ANXA4 TCP1 NUMA1 FASTK UBA7 CASP9

Pathway: Fas
